Phenotype: vacuolar morphology: abnormal (sirolimus)
Species: Saccharomyces cerevisiae S288C
Database: Saccharomyces Genome Database phenotype annotations
Parent terms: is a vacuolar morphology: abnormal

Genes whose perturbation gives this phenotype (1):
- ATG21 (Atg21p): null, classical genetics, nitrogen starvation, increased percentage of cells with ≥2 vacuoles after induction of starvation in cells treated with r PMID:41806572
